Organism: Homo sapiens
Source: DSigDB
Evidence: ChEMBL activity

Targets (4):
- CACNA1H (calcium voltage-gated channel subunit alpha1 H): EC50 3720.0 nM
- CBX1 (chromobox 1): Potency 39810.7 nM
- EHMT2 (euchromatic histone lysine methyltransferase 2): Potency 12589.3 nM
- MAPK1 (mitogen-activated protein kinase 1): Potency 8912.5 nM

Compound: naftopidil
